chemical compound accumulation: normal (manganese(2+))
Saccharomyces cerevisiae S288C, Saccharomyces Genome Database phenotype annotations

Parent terms: is a chemical compound accumulation: normal

Genes whose perturbation gives this phenotype (1):
- SMF2 (divalent metal ion transporter SMF2): null, classical genetics, YPD supplemented with MnCl2 (5 uM) PMID:12923174
